fatty-acyl-CoA synthase activity
Homo sapiens, Harmonizome dataset GO Molecular Function Annotations 2025

Catalysis of the reaction: acetyl-CoA + n malonyl-CoA + 2n NADH + 2n NADPH + 4n H+ = a long-chain acyl-CoA + n CoA + n CO2 + 2n NAD+ + 2n NADP+. (Gene Ontology, GO_0004321)

Link: http://amigo.geneontology.org/amigo/term/GO:0004321
Set type: molecular function
Association: gene-molecular function associations from curated gene annotations
Measurement: association by literature curation

Genes (7):
ACSM1 ACSM2A ACSM2B ACSM3 ACSM4 ACSM5 ACSM6
